Organism: Mus musculus (genes given as human orthologs)
Source: Harmonizome dataset MPO Gene-Phenotype Associations
Set type: phenotype
Association: gene-phenotype associations from phenotyping studies of knockout mice
Measurement: association by various assays depending on phenotype

Genes (249):
PLAU, DMD, CAV1, CTNNA3, LEP, COX7A1, RAF1, SLC4A7, TIMP3, IL6, CHRM4, PDLIM5, IVNS1ABP, TRIM54, NCF1, VCL, FKBP1B, KLF3, AVPR1A, BMPR2, IRX4, TBX20, PLA2G10, ATP2A1, PLCE1,
PDLIM3, KRAS, SMTN, SCN4A, EP300, TPH1, SOD1, MYH6, NKX2-5, ATP2B4, KCNMA1, ADM, IL10, MIR22, NRTN, KCNA5, RXRA, PIK3CG, NBEA, NEDD4L, TXNIP, MIR208A, KLF15, PLA2G5, RYR3,
MTMR14, GLRX3, FKBP1A, APPL1, FOXJ3, PDCD1, CLIP3, TPM3, NEK6, CLU, CASQ2, POLDIP2, MYLK, TNNT2, SLC8A1, ARSB, BRAF, PTPN11, VIM, MYLK3, NOS1, DST, HMOX1, SGCD, CREM,
ATP1A1, SLC6A4, LDB3, ARRB1, NOL3, CACNA1H, TRPM2, DNM1L, PDE4D, SPTBN4, MYH10, RGS2, JUP, TRIM72, PRKCA, CASQ1, SLC6A6, GRK5, MEF2C, CACNA1S, RYR1, CACNB1, KCNMB1, BMAL1, FXYD1,
GIPC1, MSTN, PTGER2, KLK3, CLCN1, TBX3, ITGB3, MYH11, HAND2, MAPK14, JPH1, UTS2R, ATE1, SFRP2, NOS3, ATP1A2, COL6A1, GATA5, CERT1, NR1H2, SLN, PDK2, ADRA1A, CAV3, NGF,
PPARGC1A, COL6A3, VAV3, CKM, NRG1, LMNA, MYH1, ESR2, MMP9, SMTNL1, RYR2, SMAD7, MAPK8, ACE2, HBEGF, MYBPC3, ACTA2, MYH4, EFNA1, IL18, MAPK1, MYLK2, DDAH1, ARHGEF12, TERC,
BCAR1, VEGFA, HEY2, XIAP, ANXA6, SLC4A1, ADCY6, PLIN5, CA3, MYL2, PDC, CYP19A1, DES, FHOD3, CNOT3, COL1A1, HPRT1, AIFM1, KY, ATP2A2, LAMA4, DLG1, SRL, AKAP12, CHRNE,
LIMS2, AGTR2, SYNC, MYOZ2, S100A1, APLN, HSPB8, GJC1, ADRA1B, INS, KCNK6, COL3A1, PPP1R13L, GRK2, ADIPOQ, SCN5A, HCN4, CHRM2, SLC2A4, MAP3K1, IRAG1, NPY1R, APLNR, THBS4, P2RY6,
TTN, SYPL2, CACNA2D1, RRAD, PAX3, PVALB, SGCA, PLAT, LEPR, PNPLA2, SPP1, NDUFS6, THRA, ADRA2B, MB, LAMP2, SOD2, ASIC2, CHRM3, PRKG1, ASPH, CISD2, IGF1, ABCC9, XIRP1,
CACNA1C, RBM20, NEB, SHC1, APEX1, TMOD1, IER3, DMPK, MED30, TRPC6, FGF2, HOPX, RORA, CORIN, ICAM1, CDC42, KCNJ11, GJA1, ENTPD1, IDUA, SPEG, PLN, CSRP3, REN

Gene list: abnormal muscle contractility
aberrant ability of a muscle to shorten or to develop increased tension (Mammalian Phenotype Ontology, MP_0005620)
Link: http://www.informatics.jax.org/searches/Phat.cgi?id=MP:0005620
